Organism: Homo sapiens
Source: Enrichr library ProteomicsDB 2020
Set type: proteins with high abundance in a cell line or tissue by mass spectrometry
Resource: https://www.proteomicsdb.org/

Genes (1285):
CCDC77, ITGB8, LMTK2, HAUS6, TAF11, MDP1, PHF20L1, ACSF3, HIRA, CLPTM1L, ATG4B, GTSE1, KIF4A, DIAPH2, USP1, HAUS5, CSNK2A1, FANCI, MCM2, PLA2G15, SPICE1, TATDN3, TBC1D10B, PI4KB, XRCC5,
SMARCD2, CDK17, LMBRD2, PRAME, TTPAL, DUSP12, PARP16, PSMC3IP, FBXL15, CCDC12, NDRG3, MARCHF5, PIAS2, TOE1, DCAKD, SSH2, DCK, GRK3, KCTD10, SLC39A8, UNG, CINP, SRPK1, RFC2, NAT14,
CCDC126, CCT7, TRMT2A, SMARCB1, MAFK, ZC3H11A, NELFCD, ITFG2, SCCPDH, CHD1L, TAF6L, ZMYM4, MBD4, CIT, TXNDC15, LONP2, CEP192, METTL2A, KANSL1, CHD6, CD3D, MTMR2, GINS4, MUS81, XPO7,
FASTKD3, TEFM, EPHX2, RNASEH2A, DERL2, KIAA1586, SYNE2, TSLIG3B, RPAIN, RANBP9, CCT6A, FOXP1, SEPTIN6, PEX16, HECA, TPX2, AP5M1, ABRACL, PLCG1, MRPS7, PYROXD1, USP40, ING5, LRRC14, GET1,
BRD7, ACD, LRP8, ZNF830, NRM, VPS36, MTMR10, NFATC2IP, NFATC3, EDC4, CLK4, NKAP, KLHL11, FRYL, TMEM120B, CASP10, GYPC, CTNNBL1, CHD8, THNSL1, TNFAIP8, STXBP1, MAGOHB, SENP7, MED16,
YY1AP1, DTWD2, BAK1, DVL3, ADARB1, SPAG7, RNASEH2B, GNG2, QTRT1, PRKAG2, HAT1, EYA3, GAR1, ATP6AP1, POLR3F, COPG2, HDAC4, SDHC, CIZ1, MCM4, ZMYM3, GIT1, CEP78, RAD51AP1, TAF9,
BNIP3L, TADA3, MRPS17, TDRKH, CD81, RFX1, MAPK7, TRIM27, SLC35F3, TRERF1, GLTP, SNW1, HPS5, VAMP4, LMBRD1, FAM32A, ZDHHC13, ANAPC4, MCM10, MBTD1, TADA2B, ZFC3H1, CHKA, TTI2, ACTR6,
OIP5, PANK3, RFC1, NEK4, KATNA1, CDK9, KCTD15, TMEM9, NFRKB, GMEB2, FBXL20, TIMELESS, ADSL, WASF1, MED15, RP9, FDPS, TAF1C, NSUN5, PIGO, MT-ATP6, PPIP5K1, KBTBD2, PMM1, ABCG1,
RFK, SNRNP40, RAB3IP, ERCC2, ALG12, RPP21, MND1, TCF12, METTL18, BRAT1, GINS3, ANKFY1, SNRNP200, C14orf119, ALKBH3, MYO9A, GPAM, NOC4L, AP5S1, BOP1, NIN, ERAP2, CAD, MIS12, DHX40,
MAPKAPK3, INPP4A, TTK, H1-5, COMMD5, PHRF1, ZBTB35, KIF20A, CCNH, WDSUB1, SAP30L, IPO8, LSM4, MTOR, HAUS3, RREB1, MED19, RNF121, BCL7B, CLP1, USP37, XYLB, ATG4C, SUDS3, SF3B1,
TMEM237, CDK1, RNF169, RPP14, PARVG, OGFOD1, AFG2B, NFIX, SNX14, GPR180, SMG5, RRN3, ARMC5, POLRMT, RANBP6, INTS9, HELZ, APEX1, SPG21, WDR7, CCNL1, CWC25, SAP130, SKP2, JADE3,
NAP1L4, BIRC5, DDX49, POC5, RPS10, BTN2A1, SETD2, DDX51, WRN, LIMK2, DOHH, RTTN, PDE3B, TRUB2, GRSF1, MAPK3, CDCA3, ANKRD54, HLCS, PRPF38A, FBXW11, ERCC6, ARHGAP26, SORT1, CBX6,
RTCB, SMYD5, CHUK, HDDC2, ALKBH2, PPP6R3, USP39, NUP188, CDK8, ETS1, ZNHIT6, DYNC2I2, LIN9, SLC9A8, CBFA2T2, SF3B2, EXOC6B, MANSC1, CLK3, GPATCH2, WRAP73, VAMP2, GNPAT, CBX2, LRRC42,
STYX, PRMT5, KANSL3, NPM3, PPP6R1, TONSL, SIRT6, RXRB, RASA2, TMPPE, RRM2, FPGS, TRPM7, ATF2, CDK5, MED23, TAF1, SLC12A7, LCP1, PIAS4, EMB, PCGF6, ZBTB2, HDAC3, NCAPD3,
TENT2, RIOK2, SMARCA4, TBC1D1, CCDC97, RPF1, PBX2, RAD18, PCID2, DYNC2LI1, SNX16, LUC7L2, TBCE, SMNDC1, KIF18B, NSMCE4A, RFC3, KBTBD8, SMARCE1, CLASP2, EIF4A3, TRIM14, ECSIT, IKZF1, AURKB,
BICD1, MAST3, ZC3HAV1L, SMYD3, SV2A, SENP3, PPP4R3B, TFPT, FCHO1, FANCA, BAZ1B, ORC3, DRG1, BAP1, DUS3L, ZNF24, CNEP1R1, PATZ1, INO80, OSBPL11, PUS3, NDUFA13, MBD3, MCM6, PDCD7,
TTF1, UHRF1, ZNF346, THAP11, WDR3, PDS5A, BUD13, PRKCQ, E2F3, PLRG1, TAF5L, GAS2L1, PRPF18, SSRP1, B4GALT7, FRG1, CASZ1, CDCA2, C3orf38, PRIM2, MEN1, NSMAF, SMG6, FOXJ3, NCOA6,
AP2A2, SLC35B1, BRIP1, MAP2K7, BTAF1, TRMU, NTAN1, SRSF2, TSN, NBEA, YRDC, DHX8, TELO2, PDE12, ZNF691, STAG2, AP5B1, KBTBD11, DHX34, LIN37, CHEK1, B3GLCT, OTUD5, FOXP4, LIG3,
RBM23, REEP4, MTCL2, RBM15B, KIAA0930, WDR62, RFX7, VPS37A, VPS8, SPEN, DDX24, ABCD4, NIPA2, PRPF8, ARK2N, BNIP2, GNAI2, HJURP, CEP76, PLXNA2, RNF138, RPUSD2, CDC40, SURF2, C9orf40,
PPP3CC, ZBED1, RAP1GAP2, FRA10AC1, SLC25A26, DIAPH1, RBBP4, KAT6A, WDR89, CENPQ, POP7, TTC21B, SAC3D1, CTIF, CD7, RSPRY1, MAPK14, GTF2H3, LAIR1, RAC2, SGF29, PEX1, ING4, CCT8, CD99,
DCP1A, PSD4, LRRC58, SHKBP1, MOB1A, THUMPD3, TADA1, KATNB1, PARP2, SP4, DHPS, MCM3, CETN3, HEATR3, TOPBP1, RAD54L2, CCNK, CEP290, ORC4, MAP4K5, TCEAL1, KDM3A, FBXO38, TUSC2, TSLIG3C,
MAF1, TUBGCP3, TTI1, ATP13A3, CABIN1, HAUS2, FCGRT, ATP2B4, DYNLL1, BRD9, ZER1, GCAT, MAP4K4, SART1, DONSON, RB1, UPRT, INTS10, ACSS1, NUDT2, CHERP, RUFY3, FHIP1B, NF1, XPOT,
URB2, CLSPN, RPP30, FANCD2, ASXL2, KRI1, MIER3, ALKBH8, DOT1L, CAND1, DTL, TAF6, LYST, THADA, CASP3, SPC24, ZHX3, KDM4A, GNAS, MACROH2A1, MCM7, VPS13B, PTPRCAP, ATP1A3, FAM169A,
PIGG, GSTM1, PMS1, PAK2, JMJD6, MPDU1, RALGAPB, MCM5, WDHD1, LENG1, ARHGAP19, EPC1, DNAJC25, DDX39B, CEP43, CDK5RAP2, TTC33, PUM2, MED22, PRKAB1, URGCP, ZCCHC4, BMP2K, BBX, URB1,
OMA1, TOP2A, BRD1, NAF1, UBR2, RAVER2, CSPP1, SATB1, NCAPG2, RAB28, HSF1, PAFAH2, PAN3, CAND2, SFR1, ACTR3B, TUBGCP6, OTUD6B, CDC25B, OGFOD2, CENPB, ARHGEF2, RCE1, SHQ1, ITCH,
RCCD1, PDYN, AQR, ZFP91, PKN1, TTC27, NTPCR, PIKFYVE, CDC25C, UBE4A, FBXO44, TYMS, SAAL1, CUEDC2, PEX5, PDZD8, RBFA, MCAT, RAP1GDS1, FBXO21, CLGN, DTWD1, INCENP, IPO13, RXRA,
HMBOX1, CCNB2, PIAS1, AVL9, RABIF, POLR2D, FARSA, HNRNPUL1, ZMYM1, CENPM, MMS22L, ARRB2, RFWD3, C8orf33, FBXL18, CDCA8, THEMIS, SMC6, GTF3C2, SIRAL2, POMGNT1, CHD1, EXOC6, CDC42SE2, MED31,
IER3IP1, STARD13, DCAF11, CCT3, SMC5, PXK, BARD1, NSL1, AEBP2, DFFB, TBC1D22B, POGZ, ERCC1, TRAPPC12, TRMT6, BCL11B, ANGEL2, CENPU, BAZ1A, GTF3C4, PMS2, RAD51C, TRAF6, MPV17L2, DNAAF10,
MAGOH, HMG20B, DDX47, SACS, TBC1D25, UBR4, NFYA, NCAPD2, GPN3, RCOR1, TOP3A, DHX15, EFEMP1, ATAD5, CCDC82, RBPJ, MTMR3, CENPF, UHRF2, SPTBN1, CCNL2, RUNX1, RMND5A, CBX8, ARMC7,
FAM111A, INTS8, NME7, RSBN1L, GUK1, TTC5, MAPK8, CDC5L, TERF1, CHTF8, NFKBIB, TUBGCP4, TSG101, POLR3H, ACTL6A, ABL2, STAM, ARID5B, GTF2IRD1, RGL2, EXOSC3, SNUPN, MED30, INO80C, SUZ12,
XRCC3, RNF168, TMEM259, KATNAL1, HSP90AB4P, MED7, USP19, MOV10, CISD3, ELP6, PRDM10, POP5, CD3E, TAF8, FPGT, RFC5, ROGDI, PJA2, CHMP7, FLCN, TYW3, BRPF1, KDM1B, TEPSIN, GAMT,
CRBN, FAM120C, MARF1, ANKRD11, SRSF8, RANGAP1, ZW10, PLCL2, RPP25L, R3HCC1L, PANX1, PM20D2, RPP40, ZNF644, IPO11, FAM117B, CHST12, SH2D1A, SFT2D3, FIRRM, POLD2, NCAPG, ZNF579, WDR73, SBF1,
UBA2, FHIP2B, ZBTB40, CENPK, PARG, ARB2A, CDCA7, WIPI2, CHAF1A, VIRMA, SREBF2, GPATCH1, POLL, POLR1F, RBMX2, NUP210, SUPT3H, ELP1, DNAJC16, MAP1A, PBK, MAML1, NCBP1, VPS28, MCRS1,
ECT2, IFT122, SEPSECS, EPG5, ZNF292, ZNF148, DYM, RIF1, ATG13, EXO1, CHRAC1, GDAP2, UNC13B, EP400, SYNJ1, PCNT, ATG5, DGCR8, ZNF384, QARS, LRIF1, BTBD2, GMEB1, RNF126, CNOT7,
JADE1, MED26, ORC1, KAT5, HDAC7, DDX41, RBM8A, CTCF, NSUN6, CASKIN2, ALKBH7, NSD2, KIF18A, TMEM147, DNAJA1, MED24, ANAPC2, EBAG9, RMI2, DDX31, CLCN3, KLHDC4, GMFG, GATAD1, TSEN54,
AGO3, PCMTD1, FIGNL1, MAP3K2, UBIAD1, DROSHA, POLE2, MYC, SCD5, DDX59, SETMAR, TCF3, ESCO2, HAGH, SBNO1, RNPS1, MAU2, SMUG1, AGGF1, XRCC6, AARSD1, ARID4A, ROMO1, MGA, USP14,
LIG4, PPP2R1B, THOC1, LIN54, ATAD2, DGKE, RAPGEF2, TARBP1, RALGAPA1, CDAN1, RNASEH1, POLK, PPP1R35, ALKBH5, NSUN2, PASK, ALG8, MCM8, TRPC4AP, SCAP, PI4K2B, RNASEH2C, APBA2, EIF4A2, CTPS1,
PIBF1, FCER1G, EFTUD2, PHIP, SCAI, UBE2S, ACYP1, BCOR, NIPA1, MAST2, INO80B, VAV3, RHOT1, LATS1, C5orf22, SYF2, PHF21A, SF3A3, PRC1, H3-3B, CNOT8, DVL2, ARID2, CDC7, PPP2R5C,
ZAP70, IFT140, SLC20A1, PAPOLG, ZMIZ1, TEX30, WDR47, GLE1, CEP57, PPM1H, SLC39A6, GNL1, PLEKHG4, LDB1, TRIM44, TNPO2, TRMT13, VHL, CDK6, NOP56, UBR3, TRIM11, ETNK1, ATXN10, CEP128,
RAI1, DCAF16, XIRP2, PDXP, ARHGAP11A, SIK3, MLKL, DOP1B, BTF3L4, TRAF7, HDAC8, AP1S2, KIF22, TICRR, PHF12, TAPT1, HASPIN, GTF2H4, CDCA7L, ORC6, SLFN11, ZMYND11, FANCG, FBXL8, FUNDC1,
REST, KIF11, NDFIP1, VPS26B, HSPBP1, ULK3, NBEAL1, CSNK1G1, GCFC2, TSC1, CMPK2, DICER1, SEMA4C, STARD3, SRPK2, KIF20B, GNE, C6orf89, TPCN1, LCK, STX2, UBE3B, CPSF3, CWF19L1, PTPN2,
CASP2, SEPTIN3, TUT4, TNRC6C, PIK3C2B, WDR76, XRN2, XAB2, TSR3, CEP152, CHD4, DHX9, SNIP1, TMEM68, ARHGAP39, DCP2, CDC45, USP34, ANKRD16, TBP, C15orf40, TBC1D7, MDC1, CBFB, TP53RK,
THAP12, PBRM1, CARHSP1, TAF2, XPA, ATXN3, BUB1, NUDT8, RAC1, PTOV1, ZBTB10, HLTF, INTS15, TUBGCP5, BID, SMARCD1, ATR, CENPH, DCTN4, ACOX1, TSC2, IMP3, KAT14, CENPV, GNG4,
TAF4, AKTIP, TUSC3, CHAF1B, GALNT12, AIP, DMXL2, PPP2R5D, GSE1, USP13, DUSP11, NOCT, CAMK4, PHAF1, ICAM2, LGALS9, GEMIN7, ADA, TMCO6, HMGXB4, PAXIP1, DDX39A, ARL2BP, PIK3CA, HMG20A,
EZH2, MED14, ERCC5, TMEM123, RUNDC1, HUS1, MED27, KCTD9, WDR54, VPS13D, HIF1AN, ARL6, CBX4, ERF, ANAPC16, DHX30, SIN3A, U2SURP, KAT7, RPAP2, ALG11, ACE, DSCC1, GTPBP3, ATF7,
MMADHC, PHC2, PPM1D, MYBL2, SNRNP35, ADAT1, KRTCAP2, PPIL4, DDX50, AP4E1, ESYT2, POLDIP3, PAN2, KDM2B, SKA1, ARHGDIB, RAP1GAP, KIF23, TRAPPC11, ZBTB1, CRTC3, TRMT112, GATA3, HIKESHI, FEN1,
TFDP1, ZCCHC8, FNTB, MYO7B, RSBN1, CCDC33, METTL16, RAP2C, USP3, POLG, ZNF512B, TCP11L1, ZFAND2B, BPTF, SUPT7L, CHTF18, GGNBP2, TIPE1, SELL, UBN1, TMEM135, BTF3, TTC4, MIF4GD, ELF2,
RIMOC1, PTRH1, RNF181, ZNF512, SNRNP27, POGK, CEP250, CDK2, BRD2, YTHDC2, CCND3, PPP4R3A, HAX1, USP24, BCAS3, TUBGCP2, SMARCAD1, FBXL12, ERCC6L, BCL7A, MYO1G, ERICH1, KIF14, ACTR8, SECISBP2,
ESPL1, LIG1, NARF, DDX10, SNAPIN, DHRS13, DHX35, RAD51, DHX16, PDSS1, IFI16, ALKBH1, ANKRD52, SNAPC1, STK39, RIC8B, ATG2A, GNB1L, MKLN1, PTAR1, EAPP, NEK1, ING3, NSD3, SCML2,
TRRAP, UCKL1, TMEM9B, FECH, SF3B3, NAA35, TBX3, NISCH, WDR74, ARHGEF6, CHD3, ULK1, IVNS1ABP, ARMC9, DDHD2, ZNF511, TTC14, METTL5, USP38, TUBG1, USP6NL, MELK, SFSWAP, GON4L, RSAD1,
PHC1, MTFMT, USP11, KDM6A, INO80E, EVI5, OSGEP, TRPT1, NAA40, PPFIA3, AMBRA1, LANCL1, PHF8, TRMT2B, BANP, NACC1, POLE, BLOC1S2, GRAMD4, MTA1, CEP97, MTR, WDR35, ZEB1, CASP8,
LEF1, TAF3, BRMS1, ANKRD10, TBCD, POLR3A, PHAX, BMI1, RFXAP, MED25

Gene set: Hematopoietic JURKAT BTO:0000661 Jurkat full proteome
